# negative regulation of smooth muscle cell differentiation

Organism: Homo sapiens
Source: Gene Ontology annotations
Aspect: biological process
Evidence codes: IBA biological aspect of ancestor; IDA direct assay; IEA electronic annotation; IMP mutant phenotype; ISS sequence or structural similarity

Any process that stops, prevents, or reduces the frequency, rate or extent of smooth muscle cell differentiation.

Genes annotated directly (8):
- EREG (epiregulin): involved in, IDA PMID:14581411
- FOXO4 (forkhead box O4): involved in, IDA PMID:16054032
- HEY1 (hes related family bHLH transcription factor with YRPW motif 1): involved in, IDA PMID:18239137
- HEY2 (hes related family bHLH transcription factor with YRPW motif 2): involved in, ISS; IEA
- MECP2 (methyl-CpG binding protein 2): involved in, IEA
- MIR199B (microRNA 199b): involved in, ISS
- RBPMS2 (RNA binding protein, mRNA processing factor 2): involved in, IMP PMID:25064856; ISS; IBA
- RCAN1 (regulator of calcineurin 1): involved in, IEA

Further genes annotated to more specific terms (13):
- NFATC2 (nuclear factor of activated T cells 2)
- NFATC1 (nuclear factor of activated T cells 1)
- SHH (sonic hedgehog signaling molecule)
- MIR100 (microRNA 100)
- MIR221 (microRNA 221)
- MIR21 (microRNA 21)
- MIR26A1 (microRNA 26a-1)
- FGF9 (fibroblast growth factor 9)
- PDCD4 (programmed cell death 4)
- MIR15B (microRNA 15b)
- DNMT1 (DNA methyltransferase 1)
- PDGFB (platelet derived growth factor subunit B)
- NFATC3 (nuclear factor of activated T cells 3)

Identifier: GO:0051151
Synonyms: down regulation of smooth muscle cell differentiation; down-regulation of smooth muscle cell differentiation; downregulation of smooth muscle cell differentiation
Parent terms: is a negative regulation of muscle cell differentiation; is a regulation of smooth muscle cell differentiation
Regulates: negatively regulates smooth muscle cell differentiation
Child terms with annotated genes: negative regulation of vascular associated smooth muscle cell differentiation (13); negative regulation of ureter smooth muscle cell differentiation (1); negative regulation of kidney smooth muscle cell differentiation (1)
